GO term: laminin-523 trimer
Species: Canis lupus familiaris
Database: Gene Ontology annotations
Description: A laminin complex composed of alpha5, beta2 and gamma3 polypeptide chains.
Identifier: GO:1990340
Synonyms: laminin-15 complex; laminin-523
Parent terms: is a laminin trimer
Aspect: cellular component
Evidence codes: IEA electronic annotation

Genes annotated directly (1):
- LAMC3 (laminin subunit gamma 3): part of, IEA
